female reproductive system disease
Homo sapiens, Harmonizome dataset DISEASES Curated Gene-Disease Association Evidence Scores

A reproductive system disease that impairs the ability to reproduce and is located in the uterus, vagina, cervix, ovaries or fallopian tubes. (Human Disease Ontology, DOID_229)

Set type: disease
Association: gene-disease associations by integrating evidence from manual literature curation
Measurement: association by literature curation

Genes (10):
- BMP15 (bone morphogenetic protein 15)
- DIAPH2 (diaphanous related formin 2)
- FIGLA (folliculogenesis specific bHLH transcription factor)
- FMR1 (fragile X messenger ribonucleoprotein 1)
- FOXL2 (forkhead box L2)
- HFM1 (helicase for meiosis 1)
- NOBOX (NOBOX oogenesis homeobox)
- NR5A1 (nuclear receptor subfamily 5 group A member 1)
- POF1B (POF1B actin binding protein)
- STAG3 (STAG3 cohesin complex component)
